# GO0043022 ribosome binding

Organism: Mus musculus
Source: miEAA, miRWalk GO mature

microRNAs (10):
- mmu-miR-34b-5p
- mmu-miR-340-5p
- mmu-miR-124-3p
- mmu-mir-100
- mmu-miR-24-3p
- mmu-miR-30e-5p
- mmu-let-7b-5p
- mmu-miR-149-5p
- mmu-miR-15a-5p
- mmu-miR-9-5p
